Organism: Mus musculus
Source: MSigDB 2026.2.Mm, Mammalian Phenotype Ontology

Members (8):
- Dlx6 (distal-less homeobox 6)
- Tbx1 (T-box 1)
- Otx2 (orthodenticle homeobox 2)
- Pax9 (paired box 9)
- Dlx5 (distal-less homeobox 5)
- Chrd (chordin)
- Rspo2 (R-spondin 2)
- Hhat (hedgehog acyltransferase)

Set: MP_ABSENT_MANDIBULAR_CORONOID_PROCESS
absence of the thin, flattened, triangular eminence that arises from the upper surface of the mandibular ramus (perpendicular portion)
Exact source: MP:0004912
